Organism: Homo sapiens
Source: ChEA3 tissue library, hematopoietic
Content: genes co-expressed with the factor in samples of this tissue

Co-expressed genes (300):
HOXC5, PHYHIPL, UNC5B, PHOX2A, RGS5, SYNPO2, HAND2, STMN2, SHC3, MARCHF11, MAB21L1, NRCAM, ELAVL4, TLX2, FAM163B, MYCN, TBX3, DDC, PRPH, CH17-140K24.5, CNTFR, TRIM67, DKK1, TAGLN3, SLC18A3,
TH, FAM167A, HMX1, HRH3, SCG2, NEFL, TBX2, TFAP2B, MAB21L2, CLVS2, INA, PRSS12, VIP, MAP2, RIMS4, CPLX2, SNAP91, PFN2, CHGA, PHF21B, NMNAT2, HOXC4, VAX2, DPYSL4, CACNG7,
ADAMTS19, NKAIN1, L1CAM, NACAD, GPR50, HOXD4, UCHL1, ODAM, CDK5R2, TUB, NSG2, NEFM, FAIM2, AC009336.19, PCDHA8, GAP43, PLPPR5, PCDHB6, GNAO1, CHST8, PCDHB4, HOXD8, HOXD9, FABP6, TPBGL,
GREM1, MEX3A, CELF3, SRRM3, LGR5, AC009014.3, ST8SIA2, SYN2, PTN, VGF, DQX1, RGS4, PCDHA11, CHRM2, CCND1, ADAMTS9, DOK4, RBFOX2, GRIA2, IGSF9B, PHOX2B, SCRT2, KIF5C, SFRP1, KIF21A,
RP11-415I12.2, ANK2, MTUS1, INSM2, PCDHA12, MAP1B, CNTN2, SCARF2, SLITRK6, CEND1, TWIST1, RIMBP2, RTL5, TCEAL7, SLC6A15, C14orf132, OLFM2, POPDC3, SNAP25, PDZD4, SCGN, XKR7, KIF26B, INSRR, TEAD1,
DDR2, ASCL1, NCS1, LRRC4B, FEV, CRABP2, MYO1B, GAL3ST3, FERMT2, IGFBP5, B4GALNT1, SCRT1, ANTXR1, TMEM198, IGFBPL1, MLLT11, KLHL13, MXRA7, PLPPR4, DGKI, SNX7, ARHGEF25, RP11-656G20.1, GRIN1, KCNC1,
JPH4, EML5, DPT, TUBB2B, KCNJ8, HOXD3, UNC5C, SCG5, ADAM23, CHRNB2, CBLN1, ATP1A3, HSPA12A, TBX20, LRRTM1, RASL11B, PDIA2, RET, CRMP1, TRIO, NES, PCDHA2, HOXC9, PCDHB10, PCDHGC3,
CAMSAP2, ALCAM, EDNRA, RAI2, GPRIN1, OR5AO1P, TMEM151B, MACROH2A2, MARK1, HR, TPM1, FAM222A, RP11-834C11.12, CCDC89, IL13RA2, COL22A1, PDGFRB, TAFA5, ENAH, HCN2, ELAVL3, KIAA0408, SYT4, PCDHAC2, GULP1,
SEZ6L2, NUAK1, KCTD16, ACTL6B, THY1, PRSS3, TUBB3, TCAF1, EPB41L1, RP11-359E7.3, DAB2IP, COL4A2, ISL1, SPATS1, XPR1, CDH24, CAMKV, GATA3, B4GALNT4, PRRX2, ABCD2, CPE, CSRNP3, RNF112, PCDHGC4,
CACNG4, EVA1A, DBN1, ZNF536, PTPRN, BGN, CNTN1, UNC5A, C1QL4, PTMS, GAL, PCDH18, CALD1, TRIL, NCAM1, RP11-178C3.8, LPAR1, ATP2B3, KCNQ2, CEP44, ELOVL4, TRAM1L1, DCX, MSANTD3-TMEFF1, PCDHA14,
BDKRB2, RP3-403A15.5, PDLIM4, DCHS1, LURAP1L, FNDC4, HSPB8, KRTAP5-2, BCHE, CLMP, SERPINH1, NYAP1, SMAD9, SMARCA1, ACTA2, TM4SF4, KIF3C, ABCA3, CADM1, KIF26A, FAM131C, C8orf48, LUM, RP11-746P2.3, NPY2R,
FSTL1, FDCSP, ARMCX2, KCTD12, EMILIN1, SPOCK1, PARVA, CHRNA3, LAMB1, SDC2, SGCB, PCOLCE, TIMP2, CCDC3, SAMD11, OLFML3, MTCL3, RGMB, PRIMA1, IGFBP3, SLC7A2, RTN1, TAGLN, DIP2C, ENPP2

Transcription factor: HOXC8 (homeobox C8)
